Hr38 (Hormone receptor-like in 38)
Drosophila melanogaster, TFLink, small- and large-scale evidence

Targets (4):
CHMP2B, ng1, ng2, Tcs5
